Transcription factor: Foxa1 (forkhead box A1) (part 3 of 3)
Species: Mus musculus
Database: TFLink, small- and large-scale evidence

Targets, continued:
Prps1l3, S100a10, Nmt2, Ppip5k2, Dcp2, Ywhaz, Snx17, Upp1, Ppp4c, Rpusd1, Uhrf2, Rps6ka1, Oas1f, Gm29609, Cacybp, Kcnk5, Tmem164, Mxd1, Or5b116, Inppl1, Rpl7a, Mpzl3, Ccnt2, Zfp46, Tpp2,
Ttc3, D3Ertd751e, Bcas2, Jarid2, Kti12, Plekha4, Mgmt, Ddah2, Ppp1r15a, Prkaa1, Ano6, Rassf9, Csnk1a1, E030030I06Rik, Zfp729a, Surf6, Ndfip2, Ybx1, Rnf31, Magi1, Rpgr, Mrps15, Sftpa1, Il4i1, Wfdc9,
Tmem19, Ap1s1, Lamtor2, Cdc25c, Virma, Hsbp1l1, Msh2, Zfp959, Retreg1, Gm2a, Ogt, Snapin, Mrps31, Zfp397, Rpgrip1l, Tmem222, Ccz1, Taf1c, Esrra, Pdgfa, Ugt2b38, Gm20547, Ccdc127, Snrpd3, Mxd3,
Glb1l2, Asb2, Otud5, Pate2, Slc38a2, Ttll9, Trex2, Clec2d, Gm5148, Rdm1, Gtf3c5, Rrm2, Ulk2, Emc7, Maged1, Btg1, Tlcd1, Tmx1, Srpra, Mettl17, Tigd5, Atp2c2, Ilrun, Zfp296, Adgrl2,
Prrc2a, Pik3cb, Mrpl16, Ppm1h, D7Ertd443e, Rmp64, Slc39a8, Hlcs, Slc25a36, Trafd1, Senp1, Sec23a, Dnajb12, F2, Mrps23, Dele1, Ywhag, Hmga1, Adam1b, Klf2, Phf8, Zfp866, Calm1, Tent4b, Ewsr1,
Parp6, Ankrd44, Khdc4, Coq9, Tap1, Cerkl, Zyx, Spata31e2, Stx6, Mmp13, Pacrg, Nf1, Rabgap1, Lrpprc, Zfp622, Ang, Tbck, Gtf3c1, Cdc14b, Igfbp2, Phf20, Bub1, Atp5pf, Tsnax, Wdr77,
Sarm1, Mapk14, Spsb1, Pdpk1, Tmem87b, Kxd1, Nf2, Necab2, Vcpkmt, Sec62, Gbx2, Yif1a, Extl2, Fggy, Muc17, Ap1s2, Gemin4, Nkiras2, Tma16, Tuba8, Rnf167, Atxn7l1, Madd, Dnajc15, Rhog,
Sec61a1, Nif3l1, Wdr89, Nav3, Lgals2, Lin28a, Cd2, Med27, C3, Dhx30, Cd274, Pomp, Zdhhc5, AU040320, Cdc14a, Zfp395, Hscb, Polr1f, Krtap5-5, B3gnt2, Rae1, Dcbld2, Tbp, Ppp1r10, Nop10,
Emsy, Zfp949, Ppp1r37, Smarcad1, Tia1, Wdr18, Mrto4, Mfap3l, Suox, Foxg1, Tgfa, Exosc7, Pno1, Adam15, Crip2, Arhgap1, Pin1rt1, Oxa1l, Mkrn2, Prg4, Hmgn2, Tpk1, Pdx1, Trmt9b, Atf2,
Pygo2, Ttc22, Slc25a39, Zfp758, Pstk, Thumpd2, Myl4, Tdrd3, Leprot, Smarcc1, Alkbh7, Rapsn, Ralb, Cyp2c67, Cep250, Grin1, Pcmtd2, Cyp4f15, Prob1, Ocln, C1galt1c1, Rab28, Rnf144b, Trmt11, Hap1,
Naca, Aqp7, Taf1d, Ffar2, Rtl9, Cdk11b, Dennd5b, Pla2g2e, Myh7b, Dnajc21, Sdf4, Cul5, Chpt1, Apoe, Tprg1l, Abca17, Npb, Slc12a4, Chd7, Zmynd19, Itgal, Surf4, Gm10719, Srrt, Cgref1,
Cuedc1, Slc5a6, Tmem102, Cyp3a13, Atp11a, Hhex, Agpat2, Snx32, Pcdhac2, Ikbkg, Arrdc3, Eef1a1, Trim14, Tra2b, Kiss1, Col6a1, Dzank1, Apol7a, Ficd, Cox16, Irf2bpl, A630001G21Rik, Mup3, Fkbp9, Ggnbp2,
Gsdmd, Rnf123, Pdf, Cyp1b1, Gtpbp10, Nlk, Arid1b, H2-T3, Fgd3, Cmc4, Fkbp3, Rbm6, Sh3glb2, Slc35c1, Gramd1b, B3gnt9, Gmip, 9130008F23Rik, Cpeb4, Optn, Lmo7, Hdlbp, Noazfp, Sall4, Ddx20,
9130230L23Rik, Cpox, Extl3, Cib2, Prmt3, Utp14a, H2ac13, Riok2, Mogat1, Atp8b5, Mims1, Nars2, Lpcat4, Smap2, Hnrnpf, Rgp1, Ptges, Samd4, Zfp341, Galt, Pign, Atpaf2, Rnf13, Lurap1l, Atp6ap1l,
Rpl35a, Tlnrd1, Fank1, Fkbp14, Pitpnb, Rpl36a, Mdc1, Rnf121, Glod4, Prkca, Ccdc150, Ranbp3, Inpp5f, Trmt10c, Atxn2l, Adprh, Tmem236, Krt20, Bbox1, E2f4, Kcnab3, Hsd17b2, Tmed9, Baz2a, Susd3,
Apela, Dr1, Snrpb, Gm26938, Copb1, Pym1, Krt5, Ube2m, Katnal1, Haus1, Angptl3, Brpf3, Sox4, Bcap31, Dad1, Xntrpc, Lrrc8b, Nek3, Ncoa7, Vps35l, Skic3, Map4k2, Hcfc1, Ascc1, Oaz3,
Adamts6, Pbk, Actn3, Smagp, Cd200, Dglucy, Slc6a20a, Apoa5, Ing4, Smtn, Zfp574, Rb1cc1, Rab11a, Miip, Grb2, Slc45a1, Adamts17, Vstm5, Adh7, Kpna2, Clasp2, Tjp3, Atp2b1, Tmem266, Tmem131,
Sec14l1, Prox1, Smc3, Xrcc2, Abhd3, Nr5a2, Cpne8, A1cf, Timm23, H2ac6, Phf21a, Il4ra, Prn, Wdsub1, 9430015G10Rik, Chd8, Naip2, Ttc13, H2bc4, Ift56, Gprc5a, Snw1, Slco1a7, Tollip, 4833439L19Rik,
Atp11b, Cemip, Greb1l, Ube2v1, Aasdhppt, Sh3d19, Mdm2, Akt2, Clu, Mrpl22, Tgfb2, Rpl32, Slc36a1, Gm42878, Dnah8, Mms19, Bach2, Tmem44, Nrg4, Abitram, Syk, Atp6v1h, Otub1, Pura, Cdkl2,
Cog2, Dnase1l2, Rmi2, Amd1, Rrm2b, Gm10699, Sdcbp, Card10, Naa80, Camsap1, Pard3, Alg2, Zfp768, Ctsh, Prkra, Alas1, Gpc2, Tmem42, Dynlt1, Cdc42se2, Rab11b, Ankrd26, Med13, Susd1, Sftpd,
Cyth1, Samd9l, Spaca4, Pogk, Matr3, Mterf2, Dnah17, Ndufa9, Haus4, Gpr180, Mfsd6l, Rbm22, Bptf, Insrr, Dync1li2, Rundc3a, Pip4k2c, Mrpl58, Eif4e2, Nfasc, Qsox2, Zfp119b, Adamtsl4, Igf1, Ifit3b,
Zfp26, Nudt19, Tpi1, Drc8, Dbpht2, Ndufs6, Il6, Parn, Mrps18a, Snx13, Lsm14b, Gatc, Akt1s1, Rps15a, Mvd, Rad51ap2, Clip2, Cd151, Fpgs, Cdh10, Lpar4, Cfhr2, Chek1, Ppp1r13b, Lpar3,
Actrt3, Acot7, Zdhhc3, Cct4, Atf6b, Ctbp2, Tmem198, Moap1, Arhgap45, U2af1l4, Zfp110, Dynlrb1, Git2, Arg2, Plekha6, Rasd1, Ighv2-6-8, Map2k2, Yod1, Tcea1, Rpl27, Hddc3, Abhd15, Atp8a1, Ddx3x,
Setd3, Gata3os, Gstp3, Terf2, Dusp4, Fam53c, Scnm1, Ndufa10, Lmbrd1, Ca8, R3hdm2, Wwc1, Topors, Gtf2i, Cebpg, Shcbp1l, Scmh1, Prrg4, Asb15, Ankrd12, Tnfaip2, Cdc50a, Fbp2, Adck5, Map3k9,
Lce1m, Elof1, Poli, Gsn, 9230112D13Rik, Plaat5, Cnpy3, Ddx42, Fau, Gas1, Vps8, Mospd3, Nol10, Ino80b, Drosha, Tti2, Aqp11, Cdkn2b, Pdlim1, Adap2, Hsf2, Klhdc10, Magi3, Per2, Rpl24,
Bbs5, Cc2d1b, Tsga10, Elapor1, Sppl3, Slc10a7, Rmi1, Fam20b, Nup214, Dnaja1, Mcm4, Dop1b, Peli3, Ece1, Taf3, Cd1d2, Phgdh, Otc, Or2ah1, Nr2c2, Sema3e, Muc5b, Ier3, Atp6v1c2, Glra2,
Supt3, Lamtor1, Washc1, Tpst1, Zfp945, Gabarapl2, Bicc1, Catsperd, Akr1a1, Frg2f1, Polr1a, Blvra, Ung, Lrif1, Gm28044, Adgrg1, Bmp4, Gemin5, Arfgap1, Gm4952, Chid1, Tstd1, Anxa4, Zswim4, Pgm1,
Ecd, F9, Slc5a9, Nt5m, Disc1, Gcsh, Cenpw, Shisa7, Parp3, Mcc, Cish, Klhl32, Tbcel, Adrm1, Wdr11, Tmem151a, Lsm11, Kptn, Fmn2, Mapkbp1, Map2k6, Tle4, Plekhh1, Ccnh, Rin3,
Dram1, Igfals, Impdh2, Wrap73, Nmd3, Ndufs7, Ubl5, Arl15, Tbc1d31, Med21, Kcnq1, Gdf9, Frs3, Sstr2, Spdye4b, Gcc1, Eif4g3, Myl12b, Terf1, Cldn23, Phospho2, Med24, Ddx3y, Sec22a, Mia2,
Tvp23a, Wdr19, Ddx31, Usp43, Tspan8, Hdac11, Sirt2, Sart3, Pilra, Nipbl, Dnah12, Ncbp2as2, Kcnj14, Golim4, Hexd, Hinfp, Gapvd1, Mtmr2, Sdf2l1, Lynx1, Peg12, Gm973, Ano1, Zfp229, Or9m1b,
Mettl25, Cox8a, Septin2, Gab1, Ppp1r15b, Kcnn4, Ros1, Arid2, Ribc1, Sec24b, Zfp786, Cdc37, Hmgxb3, Cinp, 4933424G06Rik, Bet1l, Smim15, Bbs9, Bri3, Rsph3b, Svbp, Zfp493, Gemin8, Nrp2, Mlxipl,
Gmeb2, Puf60, Fads1, Rnaseh2c, Slc66a2, Ndufb10, Paxbp1, Dbil5, Micall1, Gm28047, Garre1, Kmt5a, 4921513I03Rik, Txlna, Ext1, Gid8, Hsf4, Cfhr4, Coq6, Adam33, Gm10306, Pkn1, Stx8, Zbtb37, Tmem71,
Serpina10, Mpv17, Zup1, Pfn1, Ggnbp1, Fam32a, Fkbpl, Ampd3, Arhgap35, Cln3, Nudcd3, Sc5d, Cdk8, Psme1, Ifnlr1, Trim37, Egln2, Slc5a3, Cadm3, Pygl, Xpnpep1, Vat1, Vegfa, Hcar2, Stag3,
Lgi4, Grhl3, Ecpas, Ncln, Gorasp2, Or51a7, Ncbp2, Erh, Septin9, Cnot10, Bcor, Rpl7l1, Taf5l, Rasa3, Spring1, Sdhaf1, Klhdc8b, Riox2, Gm3625, Trib3, Mrps18c, Scn3b, Trp53, H2ac15, Pbx1,
Foxp2, Gosr1, Mbnl3, Mical2, Rnf181, Aspm, Spata13, Krcc1, Hdac8, 1700064H15Rik, Trim40, Sec31a, Nck2, Nipsnap3b, Hacl1, Gfus, Coq8b, Tnfrsf14, Txn1, Nelfcd, P2rx6, Prickle3, Cfap53, Rmnd1, Tns1,
Clic1, Zfp513, Ly6m, Foxm1, Trim11, Hdac4, Rab13, Septin11, Elp4, Eif3j1, Ppm1b, Srr, Vps36, Pde4c, Rnf170, Kmo, Spdl1, Rpl23, Chaf1a, Kiaa0100, Fezf1, Lacc1, Pwwp3a, Ern1, Rab36,
Bcl2l13, Clspn, Fcsk, Ppp1r13l, Foxc1, Wipf3, Tmed3, Hadhb, Ppp1r14b, Gba2, Chpf, Man1a, Sp100, Sun1, Ccdc112, Snx21, Nab2, Lrrc9, Pard6b, Colgalt1, Eddm3b, Apcdd1, Arg1, Afg1l, Gadd45g,
Smad6, Slc25a21, Cecr2, Taf15, Dixdc1, Ptpn1, Rgmb, Numb, Lad1, Col22a1, Schip1, Ddit3, Id1, Pcdh1, Isca2, Slc5a5, Misp, Nufip1, Sdhc, Cib4, Spry1, Cfap410, Comt, Pwwp2b, Zbtb38,
Mcrs1, Golph3, Cep83, Dtna, Marchf2, Cbfa2t3, Als2, Map4k5, Zfp637, Lsamp, Dctn1, Noxa1, Ucp2, Uba2, Pde1a, Gm26920, Armcx5, Tmem163, Eef2k, Tbl3, Fmo5, Atp6v1b1, Gkap1, Itga6, Gdi1,
Zfyve16, Mllt10, Mms22l, Cog4, Plppr2, Stambpl1, Ndufaf4, Dpy19l1, Hmmr, Mthfd2l, Rpl23a, Lmtk2, Ehmt1, Mtarc1, A730071L15Rik, Cstf2t, Bltp3a, Epha2, Dhps, Gpatch8, Gosr2, Gm17364, Rpl26, Dhtkd1, Socs6,
Ttc21a, Zfp983, Bend3, Ccdc17, Dohh, Msantd2, Cttnbp2, Egfr, Oit3, Trmu, Klb, Atg7, Fstl1, Hnrnpul1, Erbb2, Derl1, Fermt3, Rsrc1, Rufy3, Zbtb25, Hnrnpul2, Fem1c, Pik3ca, Smpdl3a, Tax1bp3,
Kdm3a, B3galnt2, Manba, Parm1, Abat, Tubgcp3, Mlec, Igf2, B3gnt6, Anks6, St6galnac2, Pafah1b3, Hlf, Golga2, Zbtb35, Phb2, Tars3, Trp53i13, Cfap251, B9d1, Snrpa1, Crk, Intu, Frg1, Acnat1,
Secisbp2, Rnf19b, Fhip2a, Noxo1, Rbm19, Dpp8, Mrps10, Cops2, Naa15, Dnajc12, Zfp382, Atp9a, Tomm7, Csnk1g2, Ube2d3, Scn1b, Bcr, H3c1, Itga10, Gadd45a, Pgghg, Igsf3, Epc1, Cbr4, Foxo1,
Arpc1b, Alox5ap, Fen1, Gnb1, Slc16a11, Prkci, Serinc1, Ces1c, Phactr2, Crp, Ss18, Zfyve1, Wdr73, Arfip1, Kat2a, Alkbh5, Ubxn4, B4galt3, Tmem230, Susd6, Abhd11, Ston1, Itgb4, Zscan20, Dlc1,
Zswim3, Tmem144, Ttf1, Nsmce2, C2cd4a, Slc48a1, Mrpl40, Cenatac, Gm10277, Dda1, Ppfia4, Gdpd1, Ift172, Gsto1, Rbsn, Anxa2, Wdr93, Pir, Epb41l5, Zfp35, Sprr2g, Lamp1, Mrpl14, Cd63, Brk1,
Vpreb1a, Krt75, Atl3, Zfp963, Polr1has, Tcirg1, Pak4, Rin2, Sypl1, Krtap5-4, Rcan3, Top1mt, Slc25a14, A930004D18Rik, Zbed6, Ccnd1, Kntc1, Hp1bp3, Vwa8, Ahsa1, Gls2, Iqank1, Tspan17, Gphr, H2aj,
Zfp263, Golga5, Dnmt3b, Abcc1, Miga2, 2310057M21Rik, Tpbg, Ccp110, Frat2, Tshz1, Glrx2, Spred1, Rfc5, Ctnnal1, Gpx3, Zfp282, Epb42, Ptgs2, Zfp524, Rassf6, Ube2q1, Atp6v1a, Ggta1, Rnf40, Ubxn11,
Gm6658, Trim15, Glipr1, Ahcy, Nthl1, Cenpa, Sh2d4a, Klhl21, Knl1, Inava, Slamf6, Elapor2, Cap1, Gtf2h2, Bak1, Ctc1, Pcf11, Ppil3, Eed, Rasl10a, Ddx47, Pcid2, Alkbh6, Gen1, Atp6v1g1,
Rab11fip1, Lrrc51, Eif2b1, Zc3h12a, Gm28557, Loxl4, Btg2, Nbea, Hkdc1, Smap1, Ly6c1, Aknad1, Pias4, Tmt1a3, Enpp1, Abl1, G2e3, Zfp444, Trf, Usb1, Tbc1d10b, Drc3, Atp2c1, Erbin, Tmx4,
Rap2b, Plekha7, Prcc, Osgep, Aamdc, Zfp598, Rnf32, Apc, Vps26b, Hacd3, Zbtb7b, Tenm4, Mpp2, Pank2, Fhip2b, Slc23a2, Fahd1, Kank1, Stat3, Per1, Prkar1a, Lss, Czib, Relch, Cyp39a1,
Jmjd7, Sestd1, Ccdc12, Ift38, Rab11fip5, Olfm2, Ldha, Tmem176b, Ube2d2a, Atp13a1, Prorp, Samtor, Shcbp1, Dnajc1, Elmod2, Rpl27a, Pate1, Selenoo, Tle2, Cyp7a1, Borcs8, Pafah1b1, Smcr8, Gm29427, Snrnp27,
Hps4, Lrrtm2, Scamp3, Tmem231, Hoxa7, Ddx17, Stap2, Prkab2, Gnl2, Mettl27, Castor1, Cyp2d9, Cstad, Slc22a23, Yap1, Brwd3, Enpp2, Dnajc25, Ctu2, Rpl18a, Nop14, Far1, Med8, Atf7, Qtrt2,
Bloc1s3, Dynll2, Mecom, Serpina1d, H2ac20, Adnp, Brf2, Mta2, Slc25a16, Zfp933, Abcc2, Pdgfd, Pfkfb1, Sparcl1, Phyhipl, Fam8a1, Ube2c, Gm527, Wdr83, Kcnj2, Rab14, Akr1c13, Tmed10, Arel1, Vps26c,
Eef1akmt2, Tm2d2, Tcaim, Itga1, St18, Nap1l4, Gla, Pxn, Man2b1, Ube2l3, Ccn1, Glis3, Ldlrap1, Slc49a4, Commd9, Caprin2, Rnf139, Vps72, Cdk7, Hnrnph1, Gm43738, Rsad1, Raet1e, Zfp318, Ca5a,
Srrm1, Atrn, Ttc39a, Hoxc4, H2bc3, Mus81, Ccs, Il18rap, Emc9, Mafk, R3hdm1, Psors1c2, Tcn2, Carf, Prkrip1, Zkscan1, Ift88, Grid2ip, Niban2, Swt1, Mbd6, Gipc1, Trim34a, Frk, Pop7,
Ibtk, Shisa2, Pmch, Klhl26, Stil, Sdhaf3, Znrf1, Zfp120, Aldh1l2, Patj, Kif17, Cyp3a16, Zmat5, Relb, Ppip5k1, Slc35b3, Nt5c3b, Aspa, Pola1, Pan2, Chek2, Mitf, Gpa33, Cabyr, Atp6v0a4,
Shroom3, Dsg2, Pxk, Dvl2, Tulp4, Gbp4, Nrf1, Pigl, Tomm70a, Dpp7, Mrpl38, Nagpa, Bach1, Dpagt1, Cox20, Bbip1, Ap3s2, Stat5a, Cryzl2, Cnot2, Sec61g, Prxl2c, Mitd1, Nxn, Cxcl10,
Hnrnpk, Slc7a1, Pgm2, Zdhhc18, Ifi211, Tnp2, Lamb2, Nusap1, 1700003F12Rik, Caml, Opn1sw, Tsen2, Zbed4, Trappc14, Thbs1, Rpp25l, Eif3h, Wdr46, Lnx2, Bcl6, Wasf1, Foxq1, Rccd1, Cyb5r4, Csf1,
Llgl2, Bspry, Plag1, Bloc1s6, Sertad3, Nudt6, Slc16a13, Akr1c12, Dhodh, Psmc2, Trim29, Faap20, Mogs, Zfp473, Pithd1, Prkaa2, Rnmt, Akt1, Cope, Armh3, Zfp60, Igkv1-117, Zmynd12, Sh3gl2, Glrp1,
Polr3e, Arpc5l, Ca14, Ap2b1, St3gal6, Trpm4, Rpa1, Stx19, Hdac1, Gata3, Atp6v1e1, Trpm8, Nedd1, Zfp457, Cpd, Cyld, Klf13, Zfp407, Dnajc5, Gpd2, Wbp4, Rpl10a, Bfsp2, Gap43, Prr29,
Ro60, Tlk2, Rwdd2a, Fcmr, Mto1, Wdr13, Rp2, Rdh13, Drap1, Ganc, Psd4, Usp45, Kmt2d, Ammecr1l, Necab1, Gpr39, Kcnmb3, Mttp, Recql5, Hgfac, Styxl1, Pde1c, Mboat7, Abhd6, Amotl2,
Zfp39, Gm3336, Tmem238l, Hirip3, Mllt3, Fbxo30, Dlec1, Npat, Zbtb40, Hmg20a, Eloa, Cacng2, Slc41a2, Nucb2, Pms1, Rpp14, Hormad2, Pdzk1, Tmem232, Lman2, Gkn2, Ptprd, Igf2bp2, Hpx, Irf2,
Psmb4, Hnrnpu, Cnot7, Prrc2c, Usp22, Nek11, Zfp456, Nutf2, Ppp2r5e, Tubb4b, Npff, Nup85, Vasp, Rtn3, Tyw1, Sgcb, Usp3, Kbtbd7, Uap1l1, Cyp2c39, Nfkbia, Wfdc11, Rxra, Spred2, Sdr9c7,
Sipa1l1, Nme6, Cebpd, Cttnbp2nl, Atad3a, Dolk, Inmt, Kri1, Trip11, Sgsm2, Pgap2, Arhgef37, Or8g18, Rab5c, Abhd10, Prelid2, Rsf1, Stx7, Chmp7, Cd24a, Plgrkt, Cep41, Apbb1, Zfp568, Tm9sf2,
Chst4, Ccdc9b, Spink5, Eif3l, Uqcrq, Dusp15, Hspa13, Kcna7, Slc35f2, Tha1, Casp2, Alkbh8, Fbxo32, Mgst2, Adgra3, Slain2, Atraid, Cr2, Dennd1b, Crls1, Spag6, Sema3a, Kcnab1, Tnfrsf23, Cntn4,
Eda2r, Rbfox3, Drg2, Esrp2, Brsk2, Agmo, Mef2c, Tmem41a, Sil1, Zfyve26, Dnajc17, Nucks1, Mrpl34, Rapgef6, Tprkb, Clxn, Sft2d1, Suclg1, Rps6ka5, Cobll1, Rubcn, Tmem63a, Hdhd3, Pomgnt2, Cenpo,
N4bp2l2, Or10g7, Scpep1, Rpl6, Myc, Tas1r1, Large2, Cyp4a12a, Panx1, Cept1, Mrpl23, Aptx, Sh3bp1, Bid, Zfp109, Angptl2, Upk1b, Ccnq, Cyp24a1, Ppp1r8, Serpine1, Echdc3, Acsl3, Pdk2, Grcc10,
Dclre1a, Mib2, Zfp809, Dapk1, Ercc6l2, Adam28, Usf1, Lrrcc1, Anxa6, Alb, Ddx28, Pyroxd1, Ndufs8, Slc16a4, Chadl, Cfap45, Zc3h6, Tipin, Capsl, Nars1, Olfm3, Appbp2, Pof1b, Mrps33, Dynlt4,
Slc52a3, Gsdme, Pcyt1a, Adprs, Bmal1, Zmpste24, Dhx58, Lsg1, Ftdc1, Wls, Raf1, Tm9sf3, Pcnp, Pank4, Ube3c, Lyrm4, Nepn, Wdr45b, Nme9, Ccar2, Gtf3c3, Slc25a42, Snrpb2, Cetn3, Cds1,
Kmt2e, Mgat5, Gpx4, Clca3b, Mri1, Prkag1, Mbd2, Hnmt, Rogdi, Id3, Tnfrsf11b, Bnip3, Gdpd3, Apbb3, Wnk1, Pik3r3, Cdk10, E2f8, Nherf1, Mvk, Suv39h2, Cep290, Mfsd12, Kiaa0895, Klhdc8a,
Mylk3, Il18r1, Tnip2, Sucla2, Pgam2, Pdxk, Nfx1, Arhgef17, Cep70, Pld1, Fech, Chia1, Gabrp, Cbfa2t2, Nsun6, Ptpn18, Ctr9, Tbcb, Spcs3, Nipal2, Gzf1, Znhit1, Tbkbp1, Mfn2, Rsrp1,
Txnrd2, Nedd4l, Marveld2, Ubald2, Poldip2, Ints8, Rab33b, Ttc33, Lsm4, Cyb561, Tmprss6, Tpm1, Gdpgp1, Cul7, Tfr2, Nae1, Zscan22, Trat1, Col9a3, Kif11, Slc18a1, Wee1, Vav3, Ppp2r2d, B430305J03Rik,
Arf6, Tesk1, Fry, 1700069L16Rik, Deptor, Or1ab2, Actn2, Slc35h1, H2-T5, Spata4, Qsox1, Mcts2, Det1, Pofut4, Bsg, Kif26a, Mrnip, Ypel3, Tbk1, Igkv6-14, Coasy, Gab2, Pcolce, Lrcol1, Usp33,
Maml2, Capn10, Strn3, Tor3a, Rmdn2, Ttc17, Arhgap26, Ttll11, Dsn1, Syf2, Ethe1, Msh5, Lef1, Pms2, Zdhhc23, Lrig3, Gpd1, Apeh, Fmc1, Itgb6, Rab4b, Polg2, Dnal1, Adh4, Deup1,
Fam241a, Snrpe, Ttc32, Cip2a, Slc27a2, Dffb, Tex2, Palm3, Fgd6, Zfp286, Hoxa1, Cacnb2, Fbxo34, Tmtc1, Sephs1, Mettl21c, Sfswap, Eif2b4, AA474408, Pdap1, Ckap5, Kdm4a, Ngef, Gsto2, Spink10,
L2hgdh, Prdx1, Rnasel, Trappc4, B3gat3, Tnfaip3, Mgrn1, Cox7b, Ywhae, Fat1, Cfap91, Vps13d, Ap2m1, Tmprss4, Oasl1, Fto, Cry1, Rab17, Gramd4, Kctd12, Usp34, Fbxo11, Flg2, Cul2, Ascc2,
Cnppd1, Nek2, Syn3, Rpain, Acbd4, Eml2, Ccdc174, Il7r, Il22ra2, Dmkn, Tm7sf2, Pikfyve, Naa30, Tfb1m, Gsta1, Rars2, Trex1, Tnip3, Ppcdc, Ash1l, Cfap97d1, Entpd7, Nelfe, Dock6, Ighmbp2,
Mfge8, Dera, Plaa, Stxbp4, Vangl2, Hacd4, Tirap, Cwc15, Cops7a, Pskh1, Coxfa4, Gm15737, Tent5a, Nudt7, Gramd2b, Xrn1, Lclat1, Poglut2, Pheta2, Marcks, Tmem229b, Krt83, Dusp18, Actr3, Poc1b,
Nfkb2, Eapp, Lrrc8d, Ext2, Ccdc148, Zfp57, Prxl2a, Spaca1, Npdc1, B4galnt2, Cysrt1, Gpr108, Srebf1, Homer1, Rrp7a, Alpk2, Capn3, Csgalnact2, Cd38, Psmd12, 9330159F19Rik, Nup133, Tamm41, Nfyc, Comtd1,
Pih1d2, Cdca5, Prr15l, Ear14, Rdh16, Fstl3, Klhl12, Fiz1, Tmem14a, Sharpin, Ppp4r1, Rps13, Hspb6, Stk10, Muc5ac, Tmt1a2, Azin1, Psme2, Tfrc, Tbc1d23, Rad51c, Or52l1, Csrp1, Defb1, Vwa5b2,
C8b, Tor1aip2, Ces1b, Ints9, Septin7, Med9, Mt2, Pdzrn3, Irs3, Iba57, Slc26a2, Gpam, Anapc1, Shmt1, Nek7, Scfd1, Usp16, Idh3b, Paip2b, Dexi, Irf1, Zfp653, Rtl8b, Lrsam1, Senp8,
Abhd13, Ddhd1, Cgas, Hps3, Zfp781a, C2cd5, Card19, Mlf2, Polr3a, Serpina1c, Sycp2l, Sack1d, Lsm1, Mrps35, Nedd4, Cav1, Pcbp2, Mrpl17, Porcn, Slc22a4, LTO1, Mnat1, Igkv6-25, Pdlim7, Gm20715,
Klf4, Psma1, Ube2j1, Unc45a, Mlycd, Rigi, Rbm4, Fam117a, Zbtb20, Trim30a, Psmd13, Pigt, Col5a2, Myo5b, Trappc5, Eri1, Cdc37l1, Pkn3, Rbbp8nl, Rrn3, B4galt4, Got1, Tfg, Son, Dmgdh,
Meiob, Pls3, Gmnn, Cytip, Rai14, Ahi1, Adamts9, Gars1, Pvr, Tfap4, Krt8, Ptcd2, Usp28, Pbsn, Smad4, Gchfr, Tnfaip8l3, Ctdsp2, Slc66a3, Elovl6, Milr1, Acyp2, Ccdc77, Plekhs1, Neb,
Gp5, Slirp, Fhdc1, Klhl24, F11, Hmbs, H2ac4, Rpl37, Cbl, Pabpn1, Zfp592, Zfp777, Ahsa2, Wsb2, Farp2, Vcam1, Cggbp1, BC025920, Cdv3, Cdca7, Chchd4, Map4k1, Muc15, Slc46a3, Esd,
Ndufa5, Gse1, Ess2, Lipg, Rps25, Eif1, Efcab5, Mrps21, Slco1b2, Sdr39u1, Gpld1, Smarcb1, Mr1, Ccnyl1, Erln, Sel1l3, Cbr3, Vegfd, Tctn1, Amn, Gcnt2, Stk35, Pabpc4, Gm10271, Mau2,
Erbb3, Mff, Pglyrp2, Oga, Slc26a1, Emp3, Hipk3, Itprid2, Wdr41, Cbfb, Rnf11, Lrrc55, Slc61a1, Rsbn1, Spag7, Tars2, Fv1, Gfod2, Dusp7, Pclo, Gna12, Arhgef38, Ankhd1, Catsperg1, Nova2,
Ccdc59, Lims1, Ccdc146, Zfp74, Sec11c, Panx2, Il20rb, Arl8a, Megf6, Spam1, Ints13, Psma6, Atp1b3, Rps2, Dlx1, Dxo, Tmem109, Faf1, Cops4, Prelid3b, Dazap1, Heatr3, Arhgef19, Bcl9, Kdm5a,
Gps1, Cwc25, Mtfr1l, Sh3bgrl2, Kif5a, Sox12, Ranbp9, Utp23, Trbv17, Alms1, Cdc42ep4, Pcna, Lsm6, Syt7, Acsm3, Nifk, Tomm34, N4bp3, Yme1l1, Slc29a1, Acadl, Cpt2, Anxa1, Zfp182, Rwdd1,
F2rl1, Ercc6l, Nat10, Fancc, Rhobtb3, Helz, N4bp1, Arfgef1, Hspa1b, Rhou, Nup54, Gtf2b, Kif14, Abce1, Urm1, Chn2, Pglyrp1, Hnrnpc, Wasl, 1700012A03Rik, Dlx4, Nras, Odad1, Ankra2, Art3,
Pbld1, Yif1b, Arf1, H13, Fgg, Flad1, Zfp827, Itpa, Atg10, Ccdc9, Cd59b, Gnai2, Gm20479, Ppp6c, Grsf1, Mob3a, Ift22, Fam131a, Atp6v0b, Mad2l2, Gpd1l, Rbl1, Ercc5, Nup58, Trim6,
Psme4, Erlin2, Tas2r13, Fkbp5, Mroh1, Timd2, Mavs, Recql, Stt3a, Lta4h, Rad17, Pdrg1, Psmf1, Sec61a2, Rusc1, Mettl25b, Sec24a, Ccdc157, Cd36, Nudt18, Urah, Gm13030, Lap3, Yjefn3, Septin10,
Jmjd1c, Psmd9, Usp25, Ccar1, Dek, Gcg, Impa1, Fam187a, Gstm4, Ces5a, Lta, Gclm, Dnajc13, Lonrf1, Gatm, Krt222, Ccser1, Aen, Tbc1d20, Cracr2a, Lurap1, Asb1, Mettl23, Comp, Aven,
Prr14, Prpf31, Rai2, Prdm15, Gpn3, Tmem203, Mad2l1, Psmb3, Epo, Rhebl1, Tcf25, Stau2, Pdgfra, Rest, Htra3, Nub1, Kcnip3, Afg2a, Sfmbt1, Msh6, Lgals8, Sec63, Naip6, Cachd1, Pstpip2,
Bud23, Csk, Klc4, Gpt2, Ldlrad3, Gm27021, Ctdp1, Thrb, Slc9a2, Gnpda1, Ptov1, Ssh1, Etv1, A730061H03Rik, Gpat3, Pacc1, Cmklr2, Atp5mg, Hspa1l, Cdkl3, Ube4b, Frmd4b, Ptch2, Jhy, Sox21,
Mindy3, Cpn1, Duoxa1, Abcb1b, Ywhaq, Sult2a3, Plscr3, Tsc22d3, Atp5f1d, Pik3c3, Naaa, Stk4, Btg3, Ano8, Cdk5, Glrx3, Cfap77, Anapc10, Snrnp25, Gphn, B4galt1, Slc25a27, Pde4d, 9530068E07Rik, Zfp688,
Pak6, Macrod2, Cab39, Supt4a, Plk2, Ccpg1, Prdm1, Sde2, Dnajc8, Zfp287, Foxred2, Mreg, Rhbdf1, Ctbs, Gm20458, Tle1, Exoc8, Traf3, Trir, Kbtbd4, Malrd1, Mgat4b, Slc39a7, 2810408A11Rik, Tmem217,
Gde1, Nrde2, Sec23b, Ddx54, Krtap28-13, Lbh, Plekhj1, Fgl1, Cep72, Dock7, Metap2, Slc37a3, Cdc42bpa, Avil, Tasp1, Eci1, Nxt1, Gm49486, Zfp454, Esam, Gopc, Caap1, Heatr5a, Zc3h13, Rbm8a,
Tmpo, Fkbp6, Klf5, S100pbp, Cacnb3, Rps15, Cnot6l, Txnrd1, Hdgfl2, Trim12a, Ube2n, Dnajc2, Zfp459, Fas, Me1, Brme1, Ankib1, Malsu1, Camk1g, Kansl3, Smurf1, Ap5s1, Mindy1, Shroom4, Bcs1l,
Stpg1, Dab1, Cd9, Abcc10, Fbxo47, Pcdh9, Gm815, Tefm, Hand2, Herc2, Tspan14, Trpc4, Cend1, Rasa1, Polk, Drc10, Riox1, Trnt1, Ercc3, Stk39, Znhit2, Casp9, Uba5, Epop, Ccdc91,
Zfp551, Fam187b, Ptgr3, Dtd2, Stt3b, Mt1, Maf, Stag1, Bbc3, Akap8l, Mdn1, Hoxd9, Spmap2l, Zbtb2, Acvr2b, Exph5, Fam167a, Fdx1, Zfp518a, Pnpo, Pgap4, Acyp1, Osbp2, Slc38a9, Agbl5,
Nipa2, Traip, Ndufb8, Kansl1l, Rab3d, Azi2, Macir, Hoxc6, Diaph3, Tbc1d25, Prag1, Surf1, Slc10a5, Sumf2, Ezr, Rnf146, Lmtk3, Ap5z1, Habp2, Prkdc, Adam7, Vsig10, Cd44, Isoc2a, Plpp6,
Adora2b, Stx18, Krt4, Dip2c, Ston2, Commd4, Crkl, Ccdc149, Psmc1, Lrp6, Scaf1, Uqcc2, Yipf5, Serinc3, Rad51b, Taf1b, Acsm1, Med16, Piwil4, Lzts2, Spef1l, Ldah, Ltn1, Ubb, Fmn1,
Brd10, Ino80e, Incenp, Hddc2, Rrp12, Sv2a, Fhl3, Ncoa5, Dvl1, Dynlt2b, Fam89b, Edem1, Psip1, Snapc5, Pigg, Vgf, Txndc11, Brwd1, Myb, Zfas1, Mtmr4, Traf3ip2, Dcst1, Ncdn, Gon7,
Lemd3, Commd1b, Srsf2, 4930558K02Rik, Tob1, Nuf2, Diaph1, Dcaf1, Rbm7, Sorbs3, Mtrr, Cep63, Nobox, Ppp1r3b, Rars1, Gjc2, Abhd8, Ifi204, Dcun1d4, Tnfrsf25, Nxf1, Slco4a1, Polr3b, Abtb2, Timm9,
Slc12a8, Eif3b, Arhgef5, Chuk, Apon, Ubxn2a, Alpk1, Rsph3a, Srsf9, Rbm18, Eif3k, Lyn, Prickle2, Ccdc22, Tmem127, Gm28539, Ppil4, Tbc1d8, Angptl8, Acp6, Tubb4a, Atp5me, Zcchc4, Rps19bp1, Kdm4b,
Abhd5, Fzd4, Dna2, Tmem248, Bnip1, Anxa5, Toporsl, Lnx1, Krt19, Cdc5l, Dpp9, Cab39l, Zfp383, Foxred1, Ncoa2, Lrp12, Saal1, Slc35b4, Iqgap1, Acrbp, Qng1, Babam2, Cox4i1, Hectd3, Zgpat,
Ciart, Lig3, Letm2, Gapdhrt, Rab29, Rbis, Gbf1, Tstd2, Rnh1, Ube2b, Trpm7, Flnb, H2ac18, Fam117b, Cpeb2, Ypel4, Il17re, Pigs, Il24, Dab2ip, Kdelr1, Cep350, Fam110a, Igf2bp1, Map1lc3b,
Zfp710, Timm21, Ankrd50, Gstt3, Rcl1, Get4, Gm10447, Hook2, Taf9b, Scly, Hsd17b14, Chd1l, Med1, Gtf2e1, Alg8, Mnt, Urb1, Zfp958, Cox6a1, Pdzd2, Arc, Sf1, Nip7, Dnajc24, Neurl1a,
Dnali1, Slc7a9, Slc1a4, Proser1, Scml4, Adra1b, Gsr, Tent2, Ntan1, Tdrd9, Vps51, Ppp1r12b, Atf7ip2, Pnpla2, Cox7a2, Abcc4, Aldh18a1, Myl12a, Tmem208, Gstp1, Col27a1, Ece2, Epn1, Enah, Ncapd2,
Arsb, Etnk2, Picalm, Lysmd3, U2surp, Ermap, Kifc2, Mettl3, Rrp36, Kpna4, Dnal4, Casq2, Dhx35, Txnl1, Nit2, Ptp4a3, Scube3, Pdia6, Nsmaf, Nrdc, Otud1, Cyp8b1, Cdkal1, Nrxn2, Nckap5,
Ndufs3, Scrn2, Faah, Tmem25, Tagap, Mpdu1, Eva1b, Fancd2, Commd6, Gm9949, Cmya5, Hibch, Tgtp1, Dsc2, Eya3, Ncaph2, Tnfsf10, Yipf6, Rasa4, Dlgap4, Aasdh, Pink1, Itgb5, Msl3, Kif5b,
Tmem38b, Cd47, Faim, Thsd7a, Ikzf2, Oplah, Cnep1r1, Sh3glb1, Gstt2, Stx16, Sh3bgrl, Exoc5, Tie1, Nfyb, Mgst3, Slc25a38, Slc25a26, Ikbkb, Tmem98, Cox15, Ppfibp2, Vsir, Oxnad1, Dnph1, Endov,
Sack1f, Acad11, Neu2, Gpr160, Bltp1, Fhip1b, Ercc2, Fntb, Slc20a1, Mptx1, Pnpla8, G0s2, Elp3, Mettl13, Eif3c, Pdxp, Vangl1, Dhx15, Syne3, Yeats2, Urgcp, Slco4c1, Rnf126, Xirp1, Lipt1,
Heph, Rnd2, Wdr44, Lzic, Hexim2, Rap1b, Uba6, Sash1, Tomm6, Abcf3, Bin2, Mtmr14, Ambp, Cdc45, Ndufc2, Cstdc2, Man2a1, Gpr155, Slc8b1, Nlrx1, Ly6a, Nup153, Wdfy2, Ppargc1a, Map4k3,
Grb7, Exosc10, Tmem82, Tmem140, Apoo, St8sia4, Ncstn, Trmt6, Gale, Ubiad1, Coro2b, Chchd10, Agap3, Fastk, Iftap, Orc1, Stc1, Stub1, Pdcd5, Slmap, Pidd1, Uckl1, Vwa5a, Eepd1, Baalc,
Kcnk16, Esrrg, Dalrd3, Tut4, Bst1, Qrich1, Il1rn, Ppp2r5c, Sult1a1, Cfap119, Scyl2, Mef2a, Ccdc88c, Zfp36, Dbndd2, Liph, Papola, Alkbh3, S100a2, Gpr35, Acly, Gcat, Rasal2, H3-3a, Ugt2b34,
Adh5, Gpalpp1, Irf5, Lonrf3, Etfa, Tmem238, Fbf1, Cnot11, Gm43302, Tmsb10, Ptgr2, Cdc6, Ahcyl1, Ppef1, Rpl15, Ccn2, Ciz1, Nek9, Fig4, Tmem67, Sptbn4, Mks1, Sec14l4, Dnajb6, Cdhr5,
Sdk1, Sike1, Amt, Rab8a, Ccdc191, Bdp1, Ugt1a1, C1ra, Phxr4, Tlcd3b, St6gal1, Cyb5r2, Vps37c, Camsap2, Tsen54, Ugt2b37, Nudcd1, Wipi1, Srebf2, Mucl3, Slc25a19, Svil, Gfpt2, Lamtor3, Rad51d,
Zfand2a, H2bc27, Cldn12, Tom1, Sav1, Wwp2, Maff, F3, Smim24, Fgf9, Tmem151b, Arhgef12, Setx, Rnf26, Stk16, Acad12, Hist1h2ap, Atf4, Adam10, Nr0b2, Rhbdd1, Sft2d2, Pusl1, Lonrf2, Dync1li1,
Iqcg, Tm2d3, 4930455H04Rik, Caskin2, Zfp37, Cdpf1, Dapp1, Selenos, Akr1c18, Crtc1, Noct, Rtel1, Sqle, Aup1, Celf3, Ermp1, Nob1, Map2k4, Atxn7l3b, Celf2, Vrk1, Dph7, Ndufa3, Rnf187, Postn,
Fbxl20, Trdmt1, Zfc3h1, Acot12, Siah2, Adh1, Efemp2, Cntrl, Txndc17, Cct6b, Rpl41, Nup210, Eml1, Wars2, Dnaaf10, Cyp2a22, Usp2, Pdss2, Col15a1, Nadsyn1, Rdh1, Hsd3b3, Dmbt1, Idh1, Ift20,
Ccne2, Dcaf15, Zfp105, Myt1, Cep135, Phb1, Cbx5, Nudt8, Nscme3l, Tsr1, Dscc1, Rnase4, Sphk1, Dedd, Ankrd6, Kctd6, Enthd1, Tfe3, Gpr157, Slc3a2, Mmrn2, G3bp2, Rbm39, Rint1, Tcf7,
Ankfy1, Tsg101, Creg1, Il1rap, Tle3, Apba3, Gsdma2, Ctnnd1, Sult1c2, Vps53, Sptlc2, Vwf, Mknk1, Nom1, Cyp3a57, Crmp1, Nap1l3, Gne, Insl6, Bmp6, Ceacam20, Cd14, Zfp579, Mgp, St3gal5,
Ier3ip1, Psg16, Kif26b, Or2i1, Nrip2, H2-Ab1, Pip4p2, Aamp, Cramp1, Pts, Pnma1, Mertk, Odad3, Exo5, Gabarapl1, 2200002D01Rik, Thg1l, Kbtbd3, Msi1, Tst, Col28a1, Ppp4r3b, Maf1, Adam11, Zfpl1,
Ppp1r21, H2ac12, Slc25a47, Mis12, Erich2, Mst1r, Bcam, Plec, Fbxo7, Sec14l5, Rps23rg1, Tbx2, Padi2, Dynap, Per3, Prex2, Alyref2, Cdin1, Ttc39d, Tdrp, Or8g50, 4933406P04Rik, Rbfox2, Rcbtb1, Psmg1,
Rnf138rt1, Uck1, Gas2l1, Gm28041, Arhgap10, Ilf2, Nacc1, Mrps28, Tmem237, Gulp1, Rcc2, Morc3, Niban1, Dhx40, Bmpr1b, Rbm48, Taco1, Lrrc28, Slc16a2, Tubb5, Zfand5, Chrnb1, Zfp13, Tsen34, Clk2,
Spast, Map3k11, Cfap210, Tor1a, Myo7a, Armh1, Tex12, Nfkbil1, Cd82, Gucd1, Phip, Ndufab1, Cyb5rl, Amtn, Akr1c20, Sec22b, Nus1, Setdb2, Oas3, Adam8, Os9, Abhd17a, Afg3l1, Prpf8, Ahcyl2,
Tyro3, Serping1, Rpl36, Sgo1, Mylk, Ubr3, Ppox, Rtkn2, Pdcd2l, Egr2, Tex22, Nr1i2, Kctd9, Pipox, Aplf, Ice2, Suv39h1, Zkscan6, Nhlrc2, Pnmt, Prkn, Zfp143, Glce, Naa38, Wbp2,
Mapkapk2, Ykt6, Klhl40, Thnsl2, Cdk5r1, Proser3, Stxbp5l, Etnk1, Arglu1, Cystm1, Lgi3, Stip1, Sbf2, Dtwd2, Jak2, Rxfp2, Hibadh, Phlda3, Aldob, Casp4, Stn1, Uchl5, Slc4a9, Slc36a2, Brox,
Cracd, Setd2, Gm28043, Usp32, Pgam1, Tinf2, Ccdc3, B3galt4, D16Ertd472e, Trnau1ap, Taok2, Ly6g2, Ypel1, Rad51ap1, Sccpdh, Tsfm, H2-K1, Wdr1, Eml6, Sertad4, Mars1, Ppp1r9a, Ptger1, Tmem128, Slc10a3,
Zfp169, Abcb8, Tram1, Ube2d1, Atp1b1, Polr2b, D130043K22Rik, Ovol1, Cep57l1, Wiz, Abcd1, Ocel1, Myo7b, Elp6, Stx5a, Trpv3, Pi4kb, Armc6, Uchl3, Pex3, Zfp759, Hmbox1, Prodh, Taf5, Sall3,
Srp72, Fchsd2, Ampd2, Ptpn5, Gpbar1, Spsb3, Rbm14, Hsf3, Des, Trim2, Trim24, Aldh9a1, Ncaph, Bdh1, Gpr45, Flot1, Casp8, Ca9, Bccip, Selenoi, Nr2f1, Sp1, Toe1, Mansc1, Fam53b,
Prmt2, Micu2, Tbc1d21, Rpl3, Zswim5, Lins1, Anks4b, Pole4, Zscan25, Rbm5, Mcur1, Arl6ip5, Mlf1, Slc7a3, Scnn1g, Snai3, Plet1, Zfp28, Kif9, Rab3a, Serpini1, Grtp1, Asap1, Ngdn, Acbd3,
Prokr1, Rad54l2, Ydjc, Osgin1, Gpr137b, Gsk3b, Ptprj, Stk3, Iah1, Sumf1, Tmem223, Ppm1g, Tlr4, Polr1e, Znhit3, Gjb5, Zswim7, Spin1, Hivep3, Smim19, Trim63, Mex3b, Ikbke, Dym, Cd200l1,
Acap3, Akap5, Sack1e, Slc47a1, Rock2, Galnt7, Tfb2m, Zfp740, Trmt44, Fosl1, Ube2v2, Dgat1, Lamc1, Rbm15b, Hoxd3, N4bp2, Tex14, Ftl1, Fdps, Elf3, Idnk, Arpin, Cyp2c37, Jag1, Pmf1,
Lhx1, Psma7, Mettl21a, Pdzd9, Calhm5, Aga, Nmt1, Apob, Ugt2b35, Peds1, Cysltr2, Snf8, Pam, Rpl34, Hp, Mthfs, C2cd2l, Slc22a15, Invs, Gm16485, Dnm1, Rybp, Aco1, Zfp276, Rnf114,
Slc7a5, Sf3a2, Taf4b, Gnat1, Pim2, St6galnac6, Lpp, Ppp1r35, Dnpep, Cdh1, Exosc2, Ddx55, Nek8, Mapk3, Chmp3, Arhgap40, Synj2bp, Efnb1, Ruvbl1, Tgtp2, Map2k5, Polr3f, Emc2, Zfp623, Zfp764l1,
Zfp280c, Harbi1, Foxo3, Pgls, Zfp644, St13, Dpm1, Krt80, Cep57, Bax, Mcph1, Alg1, Ccdc68, Zbtb1, Galnt2, Zfp687, Polr2l, Aldh8a1, Zhx1, Ulk4, Itch, Haspin, Slc25a48, Spry4, Abhd17c,
Spr, Speg, Rassf8, Fscn1, Zfp747, Idh3g, Srsf6, Pkd1l1, Calcoco1, Gjc1, Nono, Nr1i3, Svop, Zfp27, Csnk2a1, Rbks, Galnt11, Gm10295, Gpn2, Rpp21, Shroom1, Hectd4, Aip, Lcat, Vps13b,
Fermt2, Mrpl12, Npm1, Ifi203, Sephs2, Lamb1, Slc9a9, Zmiz1, Uck2, H3c2, Ebp, Fam149b, Cd84, Rpl10, Ndufc1, Nfic, Mrps12, Eral1, Tm4sf1, H2az1, Nnat, Cyp4a30b, Dpp3, Prok1, Sfrp1,
Thap3, Tfdp2, Lgr5, Copg2, Ino80d, Pla1a, Arl4a, Sack1g, A930002H24Rik, Xpc, Smpd3, Gtf2f1, Malt1, Gm21985, Isl1, Ankrd1, Arfgef2, Smg5, Ccl20, Ssh2, Acot11, Bmp8a, Meak7, Ttc36, Mug1,
Ado, Sumo2, Pex13, Rpp30, Nbeal1, Herpud1, Ccdc120, Serpind1, Pank1, Lyrm1, Mtmr1, Nfkbie, Notch1, Espl1, Set, Trub2, Ik, Hnrnpa3, Gm43518, Trib1, Bmi1
